GO term: regulation of mitotic spindle elongation (spindle phase three)
Species: Candida dubliniensis CD36
Database: Gene Ontology annotations
Description: Any process that modulates the frequency, rate or extent of the cell cycle process in which the distance is lengthened between poles of the mitotic spindle during mitotic anaphase B (spindle phase three).
Identifier: GO:0110162
Parent terms: is a regulation of mitotic spindle elongation; is a regulation of mitotic spindle organization
Regulates: regulates mitotic spindle elongation (spindle phase three)
Aspect: biological process
Evidence codes: IEA electronic annotation

Genes annotated directly (1):
- AFL1 (inositol polyphosphate kinase): acts upstream of or within, IEA
